Organism: Homo sapiens
Source: Enrichr library Jensen DISEASES
Set type: genes associated with a disease
Resource: http://diseases.jensenlab.org/

Genes (9):
HTR2C, PNP, SEMA3C, DDB1, C11orf40, FMO3, DRD4, CYP2D6, MFSD8

Gene list: Delusional disorder
